Organism: Homo sapiens
Source: miEAA, miRTarBase mature

microRNAs (1):
hsa-miR-99b-5p

microRNA set: NPDC1
